Relations of Homo sapiens ATG4B in curated interaction databases, through Pathway Commons

ATG4B interacts with AIMP1 (BioGRID) [PMID 35271311]; AMBRA1 (IntAct/BioGRID) [PMID 20562859]; ANXA1 (BioGRID) [PMID 20562859]; ASXL2 (BioGRID) [PMID 33995658]; ATG10 (IntAct/BioGRID) [PMID 20562859]; ATG12 (IntAct/BioGRID) [PMID 20562859]; ATG3 (IntAct/BioGRID) [PMID 20562859]; ATG9A (IntAct) [PMID 21169990]; BAG3 (BioGRID) [PMID 23824909]; C9orf78 (BioGRID) [PMID 35241646]; CAMKK2 (IntAct/BioGRID) [PMID 20562859]; CCDC124 (BioGRID) [PMID 35271311]; CCNF (BioGRID) [PMID 36114006]; CNPY3 (BioGRID) [PMID 36966971]; COA4 (BioGRID) [PMID 35271311]; CSNK1D (BioGRID) [PMID 33961781]; CSNK1E (BioGRID) [PMID 33961781]; DCP1A (BioGRID) [PMID 35271311]; DDX3Y (BioGRID) [PMID 33961781]; DHX9 (BioGRID) [PMID 35271311]; EIF2S3 (BioGRID) [PMID 35271311]; EIF3A (BioGRID) [PMID 35271311]; EIF3B (BioGRID) [PMID 35271311]; EIF3H (BioGRID) [PMID 35271311]; EIF3J (BioGRID) [PMID 35271311].
ATG4B interacts with EIF3K (BioGRID) [PMID 35271311]; EIF4A1 (BioGRID) [PMID 35271311]; EIF4E (BioGRID) [PMID 35271311]; ENG (IntAct/BioGRID) [PMID 31540324]; FANK1 (IntAct/BioGRID) [PMID 26186194, 28514442, 33961781]; FAS (BioGRID) [PMID 34917906]; FBXW11 (BioGRID) [PMID 19615732]; GABARAP (IntAct/BioGRID/HPRD) [PMID 16169070, 20562859, 25126726, 28287329, 31625269, 33961781]; GABARAPL1 (IntAct/BioGRID) [PMID 16704426, 19549685, 20562859, 28287329, 32296183, 33961781 and 1 more]; GABARAPL2 (IntAct/BioGRID/HPRD) [PMID 16169070, 17353931, 19549685, 20562859, 21900206, 28287329 and 2 more]; GLUD1 (BioGRID) [PMID 35271311]; GTF2F1 (BioGRID) [PMID 33961781]; GTF2F2 (BioGRID) [PMID 33961781]; H1-10 (BioGRID) [PMID 35271311]; HTT (IntAct) [PMID 20417604]; IKBKB (IntAct) [PMID 19959994]; ILF3 (BioGRID) [PMID 35271311]; KAT6A (BioGRID) [PMID 33995658]; KDM5C (BioGRID) [PMID 33961781]; KRT4 (IntAct/BioGRID) [PMID 20562859]; KTN1 (BioGRID) [PMID 35271311]; LAMP2 (IntAct) [PMID 19959994]; MAP1LC3A (IntAct/BioGRID) [PMID 16183633, 19322194, 19549685, 20562859, 28287329, 32296183]; MAP1LC3B (IntAct/BioGRID/HPRD) [PMID 15355958, 16169070, 18083104, 19322194, 20010802, 20562859 and 5 more]; MAP1LC3B2 (BioGRID) [PMID 33961781].
ATG4B interacts with MAP1LC3C (IntAct/BioGRID) [PMID 20562859, 28287329, 31857374, 32296183]; MGME1 (BioGRID) [PMID 33961781]; MOV10 (BioGRID) [PMID 22658674]; MYC (BioGRID) [PMID 29467282]; NCAPD2 (BioGRID) [PMID 35271311]; NUFIP2 (BioGRID) [PMID 35271311]; NUP50 (BioGRID) [PMID 35271311]; NXF1 (BioGRID) [PMID 22658674]; OGT (BioGRID) [PMID 27527864]; PABPC1 (BioGRID) [PMID 35271311]; PABPC4 (BioGRID) [PMID 35271311]; PLEKHA4 (BioGRID) [PMID 31091453]; PRKN (BioGRID) [PMID 35256949]; PRMT1 (BioGRID) [PMID 35271311]; PRNP (IntAct/BioGRID) [PMID 29791485]; PRRC2C (BioGRID) [PMID 35271311]; PSMD6 (BioGRID) [PMID 35271311]; RAB7B (BioGRID) [PMID 28835545]; RIGI (BioGRID) [PMID 32513696]; RPL10 (BioGRID) [PMID 35271311]; RPL11 (BioGRID) [PMID 35271311]; RPL13A (BioGRID) [PMID 35271311]; RPL17 (BioGRID) [PMID 35271311]; RPL19 (BioGRID) [PMID 35271311]; RPL22 (BioGRID) [PMID 35271311].
ATG4B interacts with RPL23 (BioGRID) [PMID 35271311]; RPL24 (BioGRID) [PMID 35271311]; RPL27 (BioGRID) [PMID 35271311]; RPL28 (BioGRID) [PMID 35271311]; RPL3 (BioGRID) [PMID 35271311]; RPL30 (BioGRID) [PMID 35271311]; RPL31 (BioGRID) [PMID 35271311]; RPL32 (BioGRID) [PMID 35271311]; RPL34 (BioGRID) [PMID 35271311]; RPL38 (BioGRID) [PMID 35271311]; RPL6 (BioGRID) [PMID 35271311]; RPL9 (BioGRID) [PMID 35271311]; RPL9P7 (BioGRID) [PMID 35271311]; RPL9P8 (BioGRID) [PMID 35271311]; RPLP0 (BioGRID) [PMID 35271311]; RPS12 (BioGRID) [PMID 35271311]; RPS13 (BioGRID) [PMID 35271311]; RPS15 (BioGRID) [PMID 35271311]; RPS15A (BioGRID) [PMID 35271311]; RPS16 (BioGRID) [PMID 35271311]; RPS19 (BioGRID) [PMID 35271311]; RPS23 (BioGRID) [PMID 35271311]; RPS25 (BioGRID) [PMID 35271311]; RPS26 (BioGRID) [PMID 35271311]; RPS3 (BioGRID) [PMID 35271311].
ATG4B interacts with RPS3A (BioGRID) [PMID 35271311]; RPS4X (BioGRID) [PMID 35271311]; RPS5 (BioGRID) [PMID 35271311]; RPS7 (BioGRID) [PMID 35271311]; RPS8 (BioGRID) [PMID 35271311]; RPS9 (BioGRID) [PMID 35271311]; RRP1B (BioGRID) [PMID 35271311]; SCOC (IntAct) [PMID 22354037]; SHMT2 (BioGRID) [PMID 22658674]; SLC27A4 (BioGRID) [PMID 26662804]; SLX1A (IntAct) [PMID 19596235]; SLX1B (IntAct) [PMID 19596235]; SLX4IP (IntAct) [PMID 19596235]; SMC2 (BioGRID) [PMID 35271311]; SOCS4 (BioGRID) [PMID 16169070]; SQSTM1 (IntAct/BioGRID) [PMID 19959994, 22674379]; SRP54 (BioGRID) [PMID 35271311]; STAM (BioGRID) [PMID 35271311]; STAU1 (BioGRID) [PMID 35271311]; STK16 (IntAct/BioGRID) [PMID 28514442, 33961781]; STK3 (IntAct/BioGRID) [PMID 20562859]; TES (BioGRID) [PMID 28378594]; TOP2A (BioGRID) [PMID 35271311]; TRIM67 (BioGRID) [PMID 36215168]; ULK1 (IntAct/BioGRID) [PMID 20562859].
ATG4B interacts with USP10 (BioGRID) [PMID 35271311]; WDFY3 (IntAct) [PMID 20417604]; YWHAB (BioGRID) [PMID 22939629]; ZCCHC3 (BioGRID) [PMID 35271311]; ZRANB1 (BioGRID) [PMID 35944360].